Disease: hypoparathyroidism-deafness-renal disease syndrome
Species: Rattus norvegicus
Database: Alliance of Genome Resources disease annotations
Description: A chromosomal deletion syndrome that is characterized by autosomal dominant inheritance of hypoparathyroidism, sensorineural deafness and progressive renal failure and that has material basis in chromosome deletion that results in haploinsufficiency of the GATA3 gene on chromosome 10p14.
Identifier: DOID:0060878
Synonyms: Barakat syndrome; GATA3-RELATED CONDITION; HDR; HDRS; HDR syndrome; hypoparathyroidism, sensorineural deafness, and renal disease
Parent terms: is a chromosomal deletion syndrome; is a sensorineural hearing loss; is a hypoparathyroidism; is a nephrosis
Evidence codes: IEA electronic annotation

Associated genes (1):
- Gata3 (GATA binding protein 3): implicated via orthology, IEA based on GATA3 (Hsa), Gata3 (Mmu)
